Organism: Homo sapiens
Source: Enrichr library Reactome 2022
Set type: genes taking part in a curated pathway
Resource: https://reactome.org/download-data

Genes (21):
ACACA, CD320, PCCA, MMAB, PROC, SP8, ABCD4, MTR, AMN, HLCS, TCN2, MMACHC, MCCC2, CUBN, MMADHC, PCCB, MCCC1, MMUT, LMBRD1, CBLIF, MTRR

Gene set: Defects In Vitamin And Cofactor Metabolism R-HSA-3296482
